# insulin receptor internalization

Organism: Macaca mulatta
Source: Gene Ontology annotations
Aspect: biological process
Evidence codes: IEA electronic annotation

A receptor-mediated endocytosis process that results in the movement of an insulin receptor from the plasma membrane to the inside of the cell.

Genes annotated directly (1):
- LMBRD1 (LMBR1 domain containing 1): involved in, IEA

Identifier: GO:0038016
Parent terms: is a receptor internalization
